Transcription factor: Spi1 (Spi-1 proto-oncogene) (part 8 of 11)
Species: Mus musculus
Database: UniBind robust binding sites
Method: ChIP-seq peaks with a well-placed motif match, within 1000 bases of a transcription start site; from most of the collection's experiments

Genes with a site, most supported first, continued:
AW011738, Gm43727, Elapor2, Gm15734, Kmt2e, Gm43433, ENSMUSG00000106551, Crmp1, Gm40293, Gm40292, ENSMUSG00000105326, ENSMUSG00000107244, Gm42613, Zcchc4, 4932441J04Rik, Dthd1, Gm43772, Slc10a4-ps, Kit, Mir3969, Alb, Vamp9, Gm15844, Ankle2, ENSMUSG00000104970,
Crybb2, ENSMUSG00000104705, Mir7229, Gm43637, Plbd2, Anapc7, Mir7032, Rilpl2, Tmem132b, Gm42495, Mrps17, Nupr2, Kctd7, Sbds, Gm43012, Ttyh3, Slc29a4, ENSMUSG00000057157, ENSMUSG00000098525, Tspan12, Gm30270, Fscn3, Flnc, Gm43479, Slc37a3,
Try4, Trbj1-1, Trbj1-2, Trbd1, Gm5990, Gm6559, Hibadh, Scrn1, Gm36816, Igkv11-125, ENSMUSG00000106187, Igkv12-47, Igkv12-41, Igkv12-38, Igkv8-18, Gm8862, Igkv6-13, Gm8872, Rmnd5a, Tmsb10, M1ap, Gm43588, Abtb1, Bcl2l13, ENSMUSG00000078042,
Gm44431, Gm43992, Clec2d, Grin2b, Gm26653, Mgp, Gm30524, Slco1a6, St8sia1, Gm31108, ENSMUSG00000086731, Gm15499, Mir935, Ccdc8, Clptm1, Apoc2, Ptma-ps1, Ceacam10, ENSMUSG00000109565, Gm44540, Klk1b14-ps, Gm44779, Gm23991, ENSMUSG00000095472, Myh14,
Ca11, Gm45085, ENSMUSG00000108620, Fan1, 1810008I18Rik, Nr2f2, Gm30075, Gm45006, Aen, Mesp1, Gm45203, Man2a2, Or55b4, Or52l1, Rassf10, Gde1, Pdilt, Gm30717, Il4ra, Sbk1, Setd1a, Gm52996, Fam24b, Gm16201, Or6f2,
Gm29799, Fgf3, Vmn2r-ps88, ENSMUSG00000109462, Gm45560, Gm22551, Glra3, Slc5a5, Tom1, Gm9725, Gm31036, Mmp15, Bean1, Gm45892, Gm45782, Ces2e, ENSMUSG00000084808, Fa2h, Meak7, Usp10, ENSMUSG00000092329, ENSMUSG00000097087, Gm4316, Coa6, Gm26397,
Tomm20, Gm19212, Gm47565, Zfp872, Gm48373, Or8d23, Gm48736, Dmxl2, Insyn1, Gm20275, Gm24526, Smad6, Herc1, Zfp280d, Gm27253, Gm27231, Gm38215, Gm27233, 5730403I07Rik, Gm48832, ENSMUSG00000111418, Rwdd2a, Cep162, Trim43b, Gm26423,
Gm37195, Clstn2, ENSMUSG00000103452, Amotl2, Gm22595, Col6a6, ENSMUSG00000088955, Usp4, Gm37714, ENSMUSG00000103785, ENSMUSG00000025646, ENSMUSG00000111398, Gm16142, Gm47043, Gm47068, Mir8106, Cdcp1, Prickle3, Slc38a5, AW822252, Gm9009, Ar, ENSMUSG00000082383, Nap1l3, Tspan6,
ENSMUSG00000102207, Gm7091, ENSMUSG00000081222, Klhl34, Syap1, ENSMUSG00000086008, Mrpl15, Gm16041, Pcmtd1, ENSMUSG00000099343, ENSMUSG00000102766, Gm28822, ENSMUSG00000095256, ENSMUSG00000103159, Osgepl1, Stk17b, ENSMUSG00000100944, Capstert, Gm29017, Gm37039, ENSMUSG00000086721, ENSMUSG00000100437, Gm18035, Usp37, ENSMUSG00000104018,
ENSMUSG00000100562, Gm28942, Sp140l1, Gm37017, Gm29372, Trpm8, Gm29538, Gm19589, Farp2, Relch, Pign, Tmem177, Gm29599, ENSMUSG00000095841, Gm38067, Gpr37l1, ENSMUSG00000103953, Mir181b-1, Mir181a-1, ENSMUSG00000098206, Gm38187, ENSMUSG00000100551, Apobec4, Xcl1, Mpzl1,
ENSMUSG00000088618, Aim2, Gm18752, Gm37490, Gm16547, Gm38332, Lyplal1, Gm55759, Ptpn14, Flvcr1, Rcor3, Gm48281, Gm48326, Gm18557, Gm47769, Vnn1, Gm40617, Gm48891, Gm48892, Lama4, Gm18671, Gm47433, ENSMUSG00000091184, Unc5b, Tet1,
ENSMUSG00000088674, ENSMUSG00000074999, 4930563J15Rik, Syde1, ENSMUSG00000112021, Hcn2, Plppr3, Wdr18, Atp8b3, Gnptab, ENSMUSG00000098891, Rassf9, Gm48380, Myf5, Nav3, Gm48851, Phlda1, Taf7l2, Rab3ip, ENSMUSG00000112627, Gm37505, ENSMUSG00000111952, Cyp27b1, Kif5a, Neurod4,
Gm11945, Gm11947, Tbc1d10a, Gm11961, Emid1, ENSMUSG00000083075, Fbxo48, Slc1a4, Nsg2, Gm12176, Tgtp2, Zfp354b, Gm39822, Or2t47, Mir6921, ENSMUSG00000088956, Gm12273, Hs3st3b1, Map2k4, Rcvrn, Gp1ba, Gm6733, ENSMUSG00000084969, Gm11429, ENSMUSG00000081342,
Synrg, Acaca, ENSMUSG00000088230, Tob1, Hoxb13, Gm20644, Krtap31-1, Mlx, Hexim2, Snord104, Gm22711, ENSMUSG00000105884, Cacng1, Gm15642, ENSMUSG00000087259, 4732490B19Rik, 1700025D23Rik, ENSMUSG00000083769, ENSMUSG00000089544, Gm22152, Rab10, Gdf7, ENSMUSG00000111889, Gm36495, Atp6v1c2,
ENSMUSG00000113570, Gm48042, ENSMUSG00000112975, Cys1, 4930480M12Rik, Tmem18, Gm6993, Prkar2b, ENSMUSG00000065195, Ahr, ENSMUSG00000092949, Gm2649, Klhdc2, Gm3086, Rtn1, Dhrs7l, Six6, ENSMUSG00000113881, Acot2, 4732487G21Rik, Gm18621, Gm48013, Gm2398, ENSMUSG00000112999, Rps6ka5,
Slc24a4, Serpina3m, ENSMUSG00000077640, ENSMUSG00000091762, Slc25a47, ENSMUSG00000104452, Dync2i1, Ncapg2, D430020J02Rik, Gm48889, Gli3, Vps41, Trgj1, Trgv1, ENSMUSG00000104608, Vmn1r194, Vmn1r-ps114, Uqcrfs1, Gm47662, Serpinb9g, Gm22674, Gm40915, 4930579J19Rik, Gm8352, Gm48569,
ENSMUSG00000112983, ENSMUSG00000113987, Wnk2, Ninj1, Gm47977, Sncb, Spata31d1e, ENSMUSG00000089854, Zfp493, Zfp72, 9330111N05Rik, Gm19139, Ckmt2, Gm15907, Scamp1, Ocln, Gm48684, ENSMUSG00000116554, A430090L17Rik, Fgf10, Gm10406, Acox2, Gm6773, ENSMUSG00000114205, Kcnma1,
Gm18276, ENSMUSG00000114288, Vstm4, Sncg, Mmrn2, Gm17110, ENSMUSG00000093889, ENSMUSG00000089901, Gm49124, ENSMUSG00000115571, 4930572G02Rik, Otx2, Slc35f4, Or11g27, Or11h4, Parp2, Rpph1, Gm49258, Snord8, Trav6d-4, Trav13n-4, Trav3-4, Gzmc, Kpna3, Gm22319,
Pebp4, Tnfsf11, Gm49053, Gm48994, Gm48991, Hspd1-ps5, Gm9376, ENSMUSG00000097903, Prlr, Gm49106, Gm49107, Npr3, Gm5144, ENSMUSG00000115543, Mir599, Mir875, Rims2, Gm16291, 9330182O14Rik, Gm49185, ENSMUSG00000101167, 1700065I16Rik, Dnaaf11, ENSMUSG00000115693, Iqank1,
BC024139, Maf1, Gm49481, Galr3, Gtpbp1, Gm49537, Sbf1, C1ql4, ENSMUSG00000115983, Smug1, Septin12, ENSMUSG00000087168, Gp1bb, Gm42870, Chrd, ENSMUSG00000089705, Gm49636, Gm18237, ENSMUSG00000116900, Kpna1, Gm49605, Zdhhc23, Cd200, Gm16011, Gm6931,
ENSMUSG00000089685, Mir99a, Gm32865, Donson, ENSMUSG00000095435, Sh3bgr, Gm24794, ENSMUSG00000116851, Fpr1, ENSMUSG00000098210, Gm49935, Prss41, Gm10505, ENSMUSG00000117592, Gm50222, Notch4, Ddah2, Ly6g6d, H2-Q1, Rpp21, Gm20454, Rnf39, Or12d2, ENSMUSG00000106106, Gm49805,
Gm47119, Cul9, Taf8, Gm17830, Gm46574, Gm6919, Ckb-ps2, Cd70, Vapa, Dlgap1, Ttc27, Ltbp1, Arhgef33, Gm10190, Sos1, Gm29052, Six3, Gm28528, Jcad, Gm7502, ENSMUSG00000117436, Aqp4, A830021F12Rik, Cdh2, Gm22470,
1700001G01Rik, Rprd1a, Gm50304, Gm49976, ENSMUSG00000117638, Gm49966, Pcdhga11, Pcdhga12, ENSMUSG00000089983, Myot, A930012L18Rik, Kcnn2, Gm4840, ENSMUSG00000046487, ENSMUSG00000093158, Iigp1c, Mir6983, Ablim3, Gm50170, ENSMUSG00000110211, Gm17943, 2900057B20Rik, Naa12, Txnl4a, Gm37015,
Dok6, Gm50427, Tesmin, Chka, ENSMUSG00000082848, Mus81, ENSMUSG00000052188, Macrod1, Chrm1, Lbhd1, Gm49403, Or5a3, Mlana, A830019P07Rik, Crtac1, Cpn1, Scd3, Pitx3, Gm50281, Gm50402, Gm17197, Gm50270, Emx2, Emx2os, Msantd7,
Hspa14, ENSMUSG00000087355, ENSMUSG00000088574, ENSMUSG00000082632, Gm13376, Gm13377, Tmem210, Man1b1, Tsc1, Mir6997, Endog, Dnm1, Gm13467, Rnd3, ENSMUSG00000025201, Gm13551, ENSMUSG00000083195, Gm13579, Ttc21b, Stk39, Gm49462, ENSMUSG00000116244, Dlx2, Hoxd13, Osbpl6,
Zfp385b, ENSMUSG00000082046, Zswim2, Accsl, Cd59b, Pin1rt1, Mpped2, Kif18a, Lgr4, Nop10, Grem1, Rasgrp1, Gm13982, ENSMUSG00000084015, Gm14207, Tgm5, Coxfa4l3, Gm17555, Mall, Cpxm1, ENSMUSG00000086831, ENSMUSG00000084393, ENSMUSG00000088213, Gm14140, Zfp937,
Gm14146, ENSMUSG00000082283, ENSMUSG00000055494, Ghrh, Plcg1, Pkig, Ada, Gm11465, ENSMUSG00000092923, ENSMUSG00000082641, Gm14413, Gm24892, Lkaaear1, Oprl1, Nlgn1, ENSMUSG00000085702, Sox2ot, D3Ertd751e, Sclt1, ENSMUSG00000102895, Gm38132, Spart, ENSMUSG00000102298, Gm6555, Fnip2,
Tmem144, ENSMUSG00000087123, Tmem79, Bglap, S100a2, Gm37882, ENSMUSG00000085121, Wdr77, Gm42890, Gm12523, Psrc1, Gm12522, Gm43521, ENSMUSG00000098097, ENSMUSG00000086679, Neurog2, ENSMUSG00000106069, Slc9b1, Adgrl4, 5730460C07Rik, Ptger3, ENSMUSG00000081660, ENSMUSG00000083025, Esrp1, ENSMUSG00000083376,
Ifnk, Unc13b, Atp8b5, ENSMUSG00000085351, Gm25687, Or2k2, Susd1, Bspry, Zfp618, Megf9, Mpdz, ENSMUSG00000086096, Cachd1, 4921539E11Rik, 4930456L15Rik, Fyb2, ENSMUSG00000086172, Ift25, Magoh, Gm28864, ENSMUSG00000087228, Artn, Or13p4, Or10ak9, Gm12922,
ENSMUSG00000082468, E330017L17Rik, Mecr, Themis2, Crybg2, Catsper4, Gm13009, Kdm1a, Gm13002, Gm16287, Ddi2, ENSMUSG00000073716, ENSMUSG00000087207, Cenps, Clstn1, Gm13115, Abcb1a, ENSMUSG00000089244, Sema3e, A930003O13Rik, Gm43169, Agap3, ENSMUSG00000104190, Mnx1, Gm4961,
Nelfa, Nicol1, Gm22779, Nkx3-2, Gm42711, ENSMUSG00000106538, Gm15819, ENSMUSG00000089337, 1700071G01Rik, Gm42571, 1700025M24Rik, ENSMUSG00000106958, Gm42575, Gm28865, Gm25756, Gm43567, Cxcl15, Sdad1, ENSMUSG00000104545, Cds1, Nudt9, 1700028K03Rik, Foxn4, Myl2, Pptc7,
Gm42830, Mir7034, Tmem120a, Gm43494, ENSMUSG00000106435, ENSMUSG00000093932, ENSMUSG00000098690, Mrm2, Nudt1, ENSMUSG00000090981, Kpna7, Gm44250, Foxp2, Cttnbp2, Ing3, Wnt16, Mkln1, Mkln1os, Plxna4, Cald1, Gm42962, Trbv12-2, Prss3, Sval1, Zfp783,
ENSMUSG00000094528, Hoxa5, ENSMUSG00000099229, Gm34358, ENSMUSG00000106331, Igkv11-118, Igkv8-26, Igkv6-25, Igkv6-23, Igkv6-15, Gm42667, Igkv6-14, Cd8a, Aup1, Htra2, Cnbp, ENSMUSG00000107798, ENSMUSG00000097462, Adamts9, Gm22971, ENSMUSG00000107514, Gpr27, Gm44116, ENSMUSG00000077262, Ttll3,
Cidec, Mir706, Usp18, Ntf3, Gm42738, ENSMUSG00000037827, BC064078, Klra4, Gm7457, ENSMUSG00000107443, Rep15, ENSMUSG00000070995, ENSMUSG00000107985, Ttyh1, Lilra5, Dnaaf3, Tmem86b, Sbk2, Vmn1r78, Lig1, Zswim9, Pnma8c, Nanos2, Cnfn, Eid2,
Capns1, ENSMUSG00000104113, Ccne1, Gm9246, ENSMUSG00000096296, Gm18256, Med25, Saxo3, Tulp2, Csrp3, Gm18559, Gm32633, Mtmr10, Gm20457, Ttc23, Synm, Gm45102, Gm44946, Gm44811, Pde8a, ENSMUSG00000109401, Gm45064, Gm44679, Gm31663, Tenm4,
Gm25409, Or2at1, Neu3, Gm7067, ENSMUSG00000110301, Gm45380, Or52m1, Or51h1, Or52s1, Or51ab3, Or52b2, Ric3, Usp47, Gm45151, Syt17, Gprc5b, ENSMUSG00000058050, ENSMUSG00000088449, Tbx6, Prrt2, Zfp764l1, Slc5a2, Gm9341, C030029H02Rik, Scart2,
Or13a19, Urah, Sct, Tnnt3, Osbpl5, Camsap3, Gm44844, ENSMUSG00000093319, Tubgcp3, 4931415C17Rik, Fbxo25, Defa-ps15, Adam9, Gm45570, Gm8168, Gm39157, Gm6203, Gm45824, ENSMUSG00000110238, Tmem59l, Isyna1, Gtpbp3, Cib3, ENSMUSG00000098378, Hhip,
Gm37352, Rad23a, ENSMUSG00000084895, Sall1, ENSMUSG00000090778, ENSMUSG00000110304, Gnao1, Cngb1, Gm10631, Tsnaxip1, Lcat, Mir7074, Gan, Cibar2, Gm45353, Mir7080, Pgbd5, Gm19324, Gm47559, Gpr83, Or7e168, Eepd1, Igsf9b, Adamts8, ENSMUSG00000088056,
Or8c8, Gm48129, Sidt2, 4930448E22Rik, Gm47828, Dnaja4, Etfa, Lingo1, Cyp1a2, Cd276, Gm22455, ENSMUSG00000095868, C2cd4b, Prtg, Gm27189, Gm34829, Pgm3, ENSMUSG00000094263, Gm15493, ENSMUSG00000101287, Nradd, Gm25059, Gm48007, Scn11a, Gm24044,
Gm49343, Dipk2b, Gm25812, Slc9a6, Tm9sf5, ENSMUSG00000081209, Xlr4b, Gm14827, Maged1, Vsig4, Gm14810, Magee2, ENSMUSG00000081560, Il13ra2, Gm15227, Alkal1, Gm15818, Jph1, Gm7094, Gm4956, Khdc1a, ENSMUSG00000053185, ENSMUSG00000101180, Bend6, Snord89,
ENSMUSG00000094497, Mars2, Spats2l, ENSMUSG00000100202, ENSMUSG00000099490, Als2, Raph1, Gm11606, Gm28925, Gm28926, Kansl1l, Fn1, Tmem169, Pecr, Gpbar1, Rnf25, Stk36, Cdk5r2, Gm15179, Rnf228, Gm29536, LOC102637806, Stk25, Gm7889, Gm29460,
Cdh20, Gm28404, Gm8080, Serpinb11, Serpinb2, Gm25322, Epb41l5, Gm29105, Nucks1, Blacat1, Tmem183a, Klhl12, Gm37935, Lgr6, Gm37796, Gm28960, Gm25588, Gm29441, Nphs2, Sec16b, Gm37860, Gm18186, Fmo13, Fam78b, Gm37502,
Apoa2, Stum, Mtarc2, Gm15509, ENSMUSG00000104464, Tatdn3, Nsl1, Gm37432, G0s2, ENSMUSG00000096553, Gm15536, Gm25410, ENSMUSG00000101621, Gm47699, Gm47736, Taar8b, Gm8681, Rspo3, Hint3, ENSMUSG00000111980, 9030612E09Rik, ENSMUSG00000088280, Sim1, Rfx6, Gm20630,
Fam184a, Pkib, Gm19459, Cdh23, ENSMUSG00000112592, Sar1a, ENSMUSG00000112581, Gm48353, Mrln, Rpl19-ps2, Zwint, Gm22871, Pfkl, ENSMUSG00000112674, Tektl1, Palm, Adat3, Scamp4, Lsm7, Mir1191b, Gm47073, Abtb3, ENSMUSG00000112735, Gm16270, Gm16280,
Gm30073, Slc5a8, Mir7688, ENSMUSG00000097689, Gm18391, Poc1b, Gm25376, Gm24745, Lin7a, ENSMUSG00000088553, Gm28592, Trhde, ENSMUSG00000084865, ENSMUSG00000111883, ENSMUSG00000112081, ENSMUSG00000112458, Gm48118, ENSMUSG00000093030, D930020B18Rik, Gm4556, Tmt1b, Or6c69c, Drg1, Gm11983, 8430419K02Rik,
Gm12026, Gm12028, Gm12064, Vrk2, ENSMUSG00000068314, Gm12096, Insyn2b, Fndc9, Tgtp1, ENSMUSG00000081791, Gfpt2, Rmnd5b, Hand1, Trim58, Or2w3b, Snap47, Jmjd4, Pld6, Shisa6, Glp2r, Gm12304, Slc25a35, Med11, Tekt1, ENSMUSG00000108605,
Nxn, ENSMUSG00000024205, Efcab5, Flot2, Ccnq, ENSMUSG00000065307, Bcas3os1, ENSMUSG00000069785, Gm22387, ENSMUSG00000095969, Akap1, Pctp, Hlf, Tom1l1, Sp6, Fbxo47, Ppp1r1b, Mien1, Gm12352, A830036E02Rik, Krtap4-24, Krtap4-23, Krtap4-13, ENSMUSG00000091478, Higd1b,
Itgb3, ENSMUSG00000099681, Cacng4, Slc16a5, Nt5c, ENSMUSG00000081376, St6galnac1, Gm16045, Aspscr1, Gps1, Rfng, Rab40b, Mir7236, ENSMUSG00000082947, Gm9077, Gm48001, Trib2, ENSMUSG00000097580, ENSMUSG00000113956, Gm48667, Asap2, Gm48896, Gm48808, Gm47506, Gm48237,
Gm7002, Meox2, Gm15901, Gm7422, Gm43517, Ap4s1, ENSMUSG00000064489, ENSMUSG00000113467, ENSMUSG00000112487, Gm6316, Ccdc175, Pcnx4, ENSMUSG00000046580, Esr2, Mthfd1, Gm47525, Gm48196, ENSMUSG00000097729, ENSMUSG00000112421, Gm47874, ENSMUSG00000102029, Abcd4, ENSMUSG00000113681, Gm48101, Gm15745,
Gm18632, Gm5655, Ttc7b, Chga, Otub2, Serpina12, Serpina3i, ENSMUSG00000060375, ENSMUSG00000113415, Gm15208, Eml1, Begain, ENSMUSG00000093231, Mok, 4921507G05Rik, Cdc42bpb, Exoc3l4, Adss1, Ahnak2, Ighv6-2, ENSMUSG00000106077, ENSMUSG00000105605, Dnah11, Itgb8, Tubal3,
Gm48887, Gm48869, Gm47826, ENSMUSG00000097806, Gm48624, Amph, Trgj2, Gm47657, H2bc12, H2ac12, H3c1, A330102I10Rik, Vmn2r-ps94, Slc22a23, Gm40909, Dsp, ENSMUSG00000103789, ENSMUSG00000114525, ENSMUSG00000114723, ENSMUSG00000088203, Gm47455, Id4, Thoc3, Tmed9, Macroh2a1,
Lect2, Smim32, Gm3325, ENSMUSG00000110393, ENSMUSG00000051805, Gm36607, Adamts16, Gm24163, Rhobtb3, Gm4211, A830009L08Rik, ENSMUSG00000114631, Snora47, Arhgef28, 2310020H05Rik, Bdp1, Gm48596, Gm54655, Gm15322, ENSMUSG00000086092, Gm47463, Pelo, 1700003P14Rik, ENSMUSG00000086709, ENSMUSG00000090707,
Gm48595, Cadps, ENSMUSG00000084722, Ube2e2, ENSMUSG00000114214, Camk2g, Gm30108, 4930519K11Rik, Gm53005, Gm18072, ENSMUSG00000114397, Pbrm1, Gnl3, Gm5624, Fermt2, Gm49310, Gm49151, Gm49133, Or4q3, AY358078, Trav2, Trav16n, Trav4-3, ENSMUSG00000095711, Il25,
Myh6, Gm8894, Gm8983, Gm9013, Prss52, 4930471C04Rik, Mir124a-1, Fbxo16, Gm20667, Adamdec1, Gm16549, Gm30467, Gm9748, Gm49218, Gm22970, ENSMUSG00000088802, Sox21os1, Sox21, ENSMUSG00000114999, Prkaa1, Slc1a3, Gm49276, Gm49128, Mir7212, Gm49296,
Sema5a, Snhg18, Gm9501, Gm45924, Gm19235, ENSMUSG00000060530, Has2os, Gm23835, Gm37947, Gm22521, Gm23907, Them6, ENSMUSG00000068348, Ly6f, Sack1h, Gm36245, ENSMUSG00000106626, Gm49470, Gm49472, Cntn1, ENSMUSG00000109770, Prickle1, ENSMUSG00000092978, Faim2, Aqp2,
Atf1, Krt82, Krt90, Gm49426, ENSMUSG00000105236, Hoxc11, Mir6963, Nudt16l1, Snx29, ENSMUSG00000077350, Gm49521, Dgcr8, Rps2-ps7, Thpo, Ehhadh, Gm49546, ENSMUSG00000116617, Sema5b, Gm49728, Gm23080, ENSMUSG00000094972, Lrrc58, Cfap91, Tigit, Tmprss7,
Trat1, 4930404A05Rik, Gm8900, Epha6, Gm49631, Cadm2, Robo1, Rbm11, ENSMUSG00000116674, Rpl31-ps4, Mir6964, Ldhal6b, ENSMUSG00000116655, Zfp960, Tnfrsf12a, Gm49911, Ccnf, Uqcc2, Grm4, ENSMUSG00000066170, ENSMUSG00000097714, Armc12, Gm41506, Gng5c, Gm50244,
Tff2, Gm50037, Vars1, Gm23442, Vars2, Mir1894, H2-T3, ENSMUSG00000092265, H2-M10.5-ps1, ENSMUSG00000095603, Or2g25, Gm21903, Enpp5, Gm49906, Gm31143, Gm5684, Gm18648, Fsd1, Stap2, Plin5, Gm36594, Alk, Gm25406, Gm6552, ENSMUSG00000117415,
ENSMUSG00000097897, Lrpprc, ENSMUSG00000098775, ENSMUSG00000071036, Gm29168, Ttc7, Ston1, Gm50067, Gm50063, Psma8, Dsg2, Mir187, BC051408, ENSMUSG00000117650, Brd8, Kif20a, Rps19-ps13, Gm50263, ENSMUSG00000096863, ENSMUSG00000118141, Gm46637, Lncbate10, Afap1l1, Apcdd1, Gm50128,
Fech, Gnal, ENSMUSG00000118235, Cbln2, Pygm, ENSMUSG00000088680, 4930524O05Rik, Gm15962, Gm50308, Vldlr, Slc1a1, Rln1, ENSMUSG00000076300, Gm16027, Gm50323, 1700039E22Rik, Fbxl15, Gm32441, Gm50411, Acbd7, Gm3363, Gm13348, ENSMUSG00000082307, ENSMUSG00000083796, Gm22572,
Slc34a3, Lcn9, ENSMUSG00000086779, Gm20532, Sardhos, Slc27a4, Pkn3, Gm14487, Gm13609, Or1j10, ENSMUSG00000083449, Kcnj3, ENSMUSG00000091922, Gm13557, Gm13595, Csrnp3, ENSMUSG00000109667, ENSMUSG00000099302, Ttn, Ccdc141, ENSMUSG00000080979, Med19, Tmx2, Gm28635, Or12e16-ps1,
Cstpp1, Api5, Slc1a2, Gm10799, Or4k42, Pak6, Dll4, ENSMUSG00000081967, Gatm, Gm56350, Gm23650, Gm23187, ENSMUSG00000083671, Gm14282, Gm14281, ENSMUSG00000085709, Gm26165, Gm11688, Rbbp9, Gm14113, Pax1, Gzf1, Tmem74bos, Defb21, Bpifb9a,
Chd6, Gm45447, Hnf4a, Kcnk15, Gm28163, Kcnb1, Gm14291, ENSMUSG00000085914, Gm52960, Tubb1, ENSMUSG00000082353, Edn3, ENSMUSG00000078872, Zfp971, Gm37801, 1700008P02Rik, Slc10a5, Gm38303, Armc1, ENSMUSG00000074664, Sox2, Gm38509, Mccc1, Mccc1os, Trpc3,
Gm42922, Gm42752, ENSMUSG00000076385, ENSMUSG00000105360, Fat4, Gm20402, Nhlrc3, Gm38326, 4930589L23Rik, Tigd4, Gm38313, Ubqln4, Rxfp4, ENSMUSG00000065236, Gm19739, Gm37085, Cgn, Ctxnd2, Or13l2, ENSMUSG00000080832, Gm43467, Nhlh2, Gm43243, Syt6, ENSMUSG00000050179,
Gm5279, Gstm7, Gm12502, Sypl2, ENSMUSG00000105961, Gm25681, Col11a1, Gm42928, Gm42929, Arhgap29, Gm42836, Pde5a, Gm43287, Ugt8a, Gm43005, ENSMUSG00000097911, ENSMUSG00000088932, Adh7, Gm43678, Unc5c, ENSMUSG00000089737, 4930519L02Rik, Ssx2ip, Gm26456, Negr1,
ENSMUSG00000085084, 1810013D15Rik, Cth, Ankrd13c, Lrrc7, Gm11841, Runx1t1, Gm11823, Gm11855, ENSMUSG00000094515, Faxc, ENSMUSG00000046219, Gm11906, Manea, Nfx1, Aqp7, ENSMUSG00000087730, Gm25010, Npr2, ENSMUSG00000092675, Tmod1, 4930522O17Rik, Frrs1l, Zkscan16, Gm11229,
ENSMUSG00000098669, Gm20651, Kank4, Gm24468, Gm12719, ENSMUSG00000081696, Gm26047, ENSMUSG00000106163, ENSMUSG00000085581, Zyg11a, Cyp4a10, Plk3, Slc6a9, AU022252, 1700125G02Rik, Gm12931, Rpl28-ps3, Mnmip1, Azin2, Iqcc, Sdc3, Gm28874, ENSMUSG00000087911, ENSMUSG00000083241, Gpatch3,
Gm22523, Gm13195, Pithd1, ENSMUSG00000066178, Lactbl1, Cela3b, Eif4g3, AB041806, Pla2g2a, ENSMUSG00000095878, AI507597, ENSMUSG00000110067, Gm52990, ENSMUSG00000083998, Zfp990, Zfp981, ENSMUSG00000093919, Gm13209, Masp2, Gm13203, Dffb, Cep104, Gm25982, ENSMUSG00000104891, Gm22897,
ENSMUSG00000106272, Gm43728, Gm42676, Reln, ENSMUSG00000105156, 1500035N22Rik, Xrcc2, A230098N10Rik, Khk, ENSMUSG00000107193, Cd38, Gm42966, Lap3, Med28, Slit2, Sod3, Ccdc149, ENSMUSG00000077696, ENSMUSG00000093780, Gm43698, Corin, Gm42734, Lnx1, ENSMUSG00000095594, Gnrhr,
Tmprss11d, Gm53044, Gm43368, Gm11115, Slc4a4, ENSMUSG00000043618, ENSMUSG00000096726, Gm22915, Cops4, ENSMUSG00000082527, Dmp1, Pkd2, Lrrc8b, Gm32973, Barhl2, ENSMUSG00000106301, ENSMUSG00000098703, n-R5s173, Evi5, ENSMUSG00000105188, Slc26a1, Fgfrl1, C130026L21Rik, Gm9936, Oasl1,
Gm13822, Gm13838, Fbxw8, Gm43579, Adam1a, Gm42878, Il31, Ogfod2, ENSMUSG00000085433, Eif4h, Wbscr25, Gm42533, ENSMUSG00000106237, Gm15498, Gal3st4, Foxl3, ENSMUSG00000097559, Gm26597, Flt3, Gm10167, Gm42791, 5930430L01Rik, ENSMUSG00000064704, B3glct, Gm42557,
Gngt1, Ppp1r9a, ENSMUSG00000098567, ENSMUSG00000098767, Gm43843, Gm37978, Spmip1, ENSMUSG00000095989, 1700012C14Rik, Gm13848, Slc35b4, Gm7463, Trbv4, Trbv5, Prss3l, Ephb6, Or2a5, Gm6352, ENSMUSG00000108130, Nfe2l3, ENSMUSG00000102373, ENSMUSG00000098538, Inmt, Gm44404, ENSMUSG00000104819,
Gm9728, Igkv14-130, Igkv2-112, Igkv2-109, Igkv4-91, Igkv4-86, Gm43710, Igkv13-82, Igkv4-77, Igkv4-73, Igkv4-56, Igkv5-43, Igkv12-40, Igkv7-33, Gm43218, Polr1a, Ptcd3, Gm22283, Mrpl19, ENSMUSG00000108224, Mrpl53, ENSMUSG00000087578, Ino80b, Nat8, Gm44152,
Gm44093, Gm44168, Gm45901, ENSMUSG00000108140, Gm5881, Crbn, ENSMUSG00000107641, Lmcd1, Gm43865, ENSMUSG00000108215, Gm43928, Gm43964, Gm43963, ENSMUSG00000108186, Timp4, Gm23527, Gm18485, Zfp9, Rad52, ENSMUSG00000097831, Gm44074, Iqsec3, ENSMUSG00000089931, Gm26168, ENSMUSG00000107578,
ENSMUSG00000107243, 4921513H07Rik, ENSMUSG00000056771, Tmem52b, Gm44247, ENSMUSG00000108276, Pde6h, Gm23272, Sox5, Bcat1, Tmtc1, ENSMUSG00000081556, Gm44115, Prkcg, Oscar, ENSMUSG00000095246, Gm45147, Or2bd2, Mir3099, Vmn1r66, Vmn1r89, Rps8-ps4, Psg17, A930016O22Rik, Ethe1,
Zfp575, Cd177, Rabac1, Pou2f2, Cyp2a4, Gm42375, Cyp2a12, Eid2b, Paf1, Med29, Zfp30, ENSMUSG00000083669, Zfp82, Gm44600, Etv2, ENSMUSG00000086631, Chst8, Gm30684, Gm44538, Zfp936, Klk1, Nucb1, Fut2b, Abcc6, Gm44937,
Gm45212, Gm44610, Cers3, Gm16158, Gm44532, Gm44688, Gm28746, Gm45005, Gm44834, Gm16171, Gm45088, Bnc1, ENSMUSG00000052779, Adamtsl3, Gm45838, Ddias, Gab2, Gm26705, ENSMUSG00000097974, Gm15635, Art2b, Or51r1, Or51a39, Or51f5, Or52n20,
Mrpl17, ENSMUSG00000095457, Gvin4, Rps4l-ps, ENSMUSG00000109404, Gm44749, Nfatc2ip, ENSMUSG00000108696, Htra1, Pstk, Eef1akmt2, Msx3, Cimap1a, Gm45299, Krtap5-23, Krtap5-22, Krtap5-24, Ppfia1, Insr, Cd209g, Gpi-ps, Gm30954, ENSMUSG00000109551, 9530052E02Rik, Gm15358,
Defb50, Sfrp1, Htra4, ENSMUSG00000109961, ENSMUSG00000109621, Gm45817, ENSMUSG00000109688, Lonrf1, Trmt9b, Gm6213, Mtmr7, ENSMUSG00000088629, Vegfc, 4930518J21Rik, Palld, ENSMUSG00000083905, Unc13a, ENSMUSG00000110569, ENSMUSG00000110473, Gm25138, Best2, Gpt2, Gm35963, Gm45665, Spmip8,
Cfap263, Cdh5, Zfp612, Aars1, Gm24291, Il17c, Mc1r, Abcb10, Gm9172, Gm31718, Gria4, ENSMUSG00000110734, Piwil4, Or7e167-ps1, Atg4d, ENSMUSG00000111812, Adamts15, Kcnj5, Or8b40, Or8g54, Or8g37, Or10d5j, Gm48565, Gm48814, ENSMUSG00000093745,
Tlcd5, Gm10686, Hmbs, Gm47238, Gm47964, ENSMUSG00000110989, Cimap1c, Rec114, Spesp1, Fem1b, Gm17749, Pygo1, Myo5c, Gm47789, Gm47795, Col12a1, Filip1, Gm8151, Gm37307, ENSMUSG00000056031, Nt5e, Gm47168, Lrrc78, Rasa2, Slc25a36,
Dzip1l, Col6a5, Gm24631, Nicn1, Scn10a, Gm49427, Gm39456, Ctnnb1, Gm47108, Gm47134, Scp2-ps2, Gm47171, Ccr3, Akap4, Mir500, Xk, ENSMUSG00000081680, Rab33a, Rtl8a, Rtl8b, Cd40lg, ENSMUSG00000082162, Zfp185, Avpr2, Mir1906-2,
Snx12, ENSMUSG00000082284, ENSMUSG00000093916, Apool, Dach2, Gm7416, Pcdh11x, Gm14972, ENSMUSG00000088767, Rab9b, Gm8216, ENSMUSG00000081364, Prps2, Gm25651, ENSMUSG00000062588, Npbwr1, St18, Gm5522, ENSMUSG00000088585, Gm38223, Gm26273, Gm28154, Rims1, Gm18033, ENSMUSG00000101726,
ENSMUSG00000082159, Prss40, Lman2l, Cnnm3, Lyg2, ENSMUSG00000103531, Mir6349, Gm3617, Slc9a4, Gm35801, Col3a1, ENSMUSG00000099454, Stat1, Gm28178, Gtf3c3, ENSMUSG00000102642, Gm8531, Gm28803, Gm26813, Fam117b, Gm38278, Gm11599, 1700039I01Rik, ENSMUSG00000096031, ENSMUSG00000101387,
Gm28580, Mreg, ENSMUSG00000094655, Ihh, Gm28902, ENSMUSG00000113925, Gm47955, A530040E14Rik, Dis3l2, Alppl2, Ecel1, Gm5832, Gm20528, Rab17, Gm28381, Or9s23, ENSMUSG00000097001, ENSMUSG00000095610, Gm9499, Gm6651, ENSMUSG00000091876, Nckap5, Mcm6, Gm29598, Gm37283,
Yod1, Gm37163, Il24, Klhdc8a, Gm15849, Gm28040, Golt1a, Kiss1, Ren1, Gm8596, Gm28277, Ipo9, Cfhr2, Rgs13, ENSMUSG00000100690, Prg4, ENSMUSG00000096851, Gm28610, Gm5532, Gm37682, Gm24988, F5, Gm36945, ENSMUSG00000089291, Gpa33,
Gm9765, Gm37787, ENSMUSG00000095636, Or6k6, Gm25560, 4930527J03Rik, ENSMUSG00000096474, Ccdc121rt1, Susd4, Gm25095, Gm23153, ENSMUSG00000106474, ENSMUSG00000097845, Garin4, D730003I15Rik, 4930503O07Rik, Cd34, Ccdc170, Sash1, Gm5177, ENSMUSG00000089023, Gm48798, Gm47760, Gm47768, Gm5420,
Tcf21, Moxd1, ENSMUSG00000112803, Gm9767, Tmem200a, Gm47842, Trappc3l, Gm47044, Slc16a10, Sesn1, ENSMUSG00000111293, Gm47856, ENSMUSG00000111719, Gm48786, Gm17148, ENSMUSG00000077090, Adamts14, Atoh7, Reep3, 4930543I11Rik, Zfp365, Gm33035, Ggt1, Ftcd, Col6a2,
ENSMUSG00000112612, Gm48178, Lrrc3, Grin3b, S1pr4, ENSMUSG00000076228, Gm16106, Timp3, Gm16235, Anks1b, Gm48658, Gm24433, Gm48555, Zc3h11d, Syt1, Gm47337, Gm47865, Gm8942, Gm48403, D630029K05Rik, Gm32365, 4933411E08Rik, 4930477N07Rik, Rxylt1, Mirlet7i,
ENSMUSG00000112237, ENSMUSG00000112208, Zbtb39, Gm23182, Rpsa-ps2, Ormdl2, Sarnp, Or6c206, Gm18755, Mtfp1, Castor1, Gm22471, Snora9, Snhg15, Nacad, ENSMUSG00000081325, Gm23386, Gm24917, Gpr75, Snrnp25, Hba-a1, Efcab9, Spdl1, Irgm1, Gm12200,
Prop1, D930048N14Rik, LOC118567943, Leap2, Kif3a, A430108G06Rik, ENSMUSG00000081098, ENSMUSG00000084212, Gm12252, Lypd9, Or2av10-ps1, Or2t45, ENSMUSG00000083016, Slc47a1, Ulk2, Cdrt4os1, Tmem220, Gm12305, Rnf222, Vamp2, Gucy2e, Tnk1, Vmo1, Gm12315, Gm12319,
Kif1c, ENSMUSG00000111450, 4732414G09Rik, Or1e34, Or1e1f, Or1r1, Gm12331, Or3a1, Ccdc92b, ENSMUSG00000093164, Cluh, Pigs, Sarm1, ENSMUSG00000086474, Rhot1, Tmem98, Unc45bos, Gm48490, Gas2l2, Tada2a, Gm11431, Mir5110, ENSMUSG00000085972, Gm22534, Stxbp4,
Mycbpap, Gm11540, Itga3, ENSMUSG00000084856, Mir3063, Mir196a-1, Prr15l, Mir6927, Gm12359, Tns4, Krt222, Krt27, Krt12, Krtap4-27, Slc4a1, ENSMUSG00000086222, Gm23645, Prr29, ENSMUSG00000093133, Mir3064, Kpna2, Gm11712, ENSMUSG00000087184, Cacng5, E030025P04Rik,
1700001J04Rik, Gm11691, Gpr142, Mrpl38, Foxj1, Qrich2, ENSMUSG00000056032, Gm11732, ENSMUSG00000085548, Gm11791, Uts2r, Efr3b, Gm6682, Gm48898, Gm48076, ENSMUSG00000042976, 1700022H16Rik, Cyria, Gm4929, Gm48227, Gm19196, ENSMUSG00000113691, Gm47482, 4930549C15Rik, Gm25408,
Gm48100, ENSMUSG00000112569, Tspan13, Gm48182, Gm15902, Rps11-ps4, Dtd2, Nubpl, Cfl2, ENSMUSG00000113209, ENSMUSG00000112348, ENSMUSG00000088389, Fancm, Gm47870, Gm47518, Trim9, ENSMUSG00000112945, ENSMUSG00000112096, Pigh, Gm47767, Ttc9, Rgs6, Rps6kl1, Vash1, Gm23195,
ENSMUSG00000077096, ENSMUSG00000111885, Spata7, Dicer1, D430019H16Rik, 4930465M20Rik, Hhipl1, Gm48630, ENSMUSG00000097381, Tdrd9, Mir6940, Ighd2-7, ENSMUSG00000102524, ENSMUSG00000105438, ENSMUSG00000102888, ENSMUSG00000103395, ENSMUSG00000102535, Ighv1-42, ENSMUSG00000102364, Ighv1-62-2, ENSMUSG00000095519, ENSMUSG00000105123, ENSMUSG00000113575, Akr1c19, Gm28465,
Gm48251, Gm28155, Dip2c, Ryr2, Mtr, Lgals8, Gm48527, B3galnt2, AW209491, Pou6f2, Epdr1, ENSMUSG00000084414, Or1f12, Vmn1r-ps100, Btn1a1, H1f4, H4c3, ENSMUSG00000082558, Gpld1, ENSMUSG00000082161, Prl7b1, Gm47019, Mylk4, Serpinb9d, Gm11389,
Gm48626, Gm47753, Sirt5, ENSMUSG00000094886, ENSMUSG00000091383, ENSMUSG00000106200, Mir6945, Pdlim7, Ddx41, ENSMUSG00000114633, Gm47104, Gkap1, Ntrk2, Spata31d1a, Gm49354, Gm48194, Gm48384, Ctsj, ENSMUSG00000114802, ENSMUSG00000076246, Zfp935, ENSMUSG00000080346, ENSMUSG00000095895, Zfp58, Zfp85,
Krabd5, Irx1, ENSMUSG00000114401, Gm49375, ENSMUSG00000114836, Gm6411, Mir5624, ENSMUSG00000114174, Gm48133, Gm48138, Gm48090, Gm29501, ENSMUSG00000062461, Cartpt, Marveld2, Gm19108, ENSMUSG00000085204, Mir449c, Snx18, Gm47892, Isl1, Gm37619, D830030K20Rik, Gm2956, ENSMUSG00000079391,
Kctd6, Fam107a, Synpo2l, Zfp503, Dlg5, Gm47774, Ccdc66, Gm25697, Stimate, Gm48953, A930038B10Rik, Gm47885, Dydc2, Dydc1, Gm49142, Ptgdr, Gm16976, Gm49180, Gch1, Rnase2b, Trav6-1, Gm42988, Gm30214, Trav16d-dv11, Trav13-2,
Gm43434, Gm3945, Ipo4, Ltb4r2, Sgcg, Mir3078, ENSMUSG00000093634, Gm21451, Phyhip, Sucla2, ENSMUSG00000084431, Gm4632, Gm49159, Gm23278, Gm33525, Gm6145, Gm49005, Mir17hg, ENSMUSG00000093589, ENSMUSG00000077661, Gm20167, Gm18076, AA536875, Itgbl1, ENSMUSG00000115490
